Organism: Mus musculus
Source: TransmiR v3, ChIP-seq

Level 1: binding at a predicted promoter (140):
- mmu-mir-101b
- mmu-mir-101c
- mmu-mir-103-1
- mmu-mir-1188
- mmu-mir-12180
- mmu-mir-12195
- mmu-mir-12196
- mmu-mir-12197
- mmu-mir-12198
- mmu-mir-12201
- mmu-mir-125b-2
- mmu-mir-126a
- mmu-mir-129-2
- mmu-mir-139
- mmu-mir-146b
- mmu-mir-1892
- mmu-mir-1901
- mmu-mir-190a
- mmu-mir-1931
- mmu-mir-1936
- mmu-mir-194-1
- mmu-mir-1941
- mmu-mir-1942
- mmu-mir-196a-1
- mmu-mir-196b
- mmu-mir-1970c
- mmu-mir-204
- mmu-mir-215
- mmu-mir-216a
- mmu-mir-217
- mmu-mir-22
- mmu-mir-26b
- mmu-mir-28a
- mmu-mir-29a
- mmu-mir-29b-1
- mmu-mir-3064
- mmu-mir-3067
- mmu-mir-3081
- mmu-mir-3082
- mmu-mir-3084-2
- mmu-mir-3093
- mmu-mir-30a
- mmu-mir-30b
- mmu-mir-30c-1
- mmu-mir-30d
- mmu-mir-30e
- mmu-mir-3100
- mmu-mir-326
- mmu-mir-338
- mmu-mir-339
- mmu-mir-341
- mmu-mir-345
- mmu-mir-350
- mmu-mir-370
- mmu-mir-3966
- mmu-mir-3969
- mmu-mir-466q
- mmu-mir-489
- mmu-mir-5110
- mmu-mir-5113
- mmu-mir-5118
- mmu-mir-5121
- mmu-mir-5129
- mmu-mir-5135
- mmu-mir-5621
- mmu-mir-5623
- mmu-mir-592
- mmu-mir-6346
- mmu-mir-6348
- mmu-mir-6367
- mmu-mir-6386
- mmu-mir-6392
- mmu-mir-6394
- mmu-mir-6399
- mmu-mir-6481
- mmu-mir-653
- mmu-mir-6546
- mmu-mir-670
- mmu-mir-683-1
- mmu-mir-688
- mmu-mir-6898
- mmu-mir-6910
- mmu-mir-6911
- mmu-mir-6913
- mmu-mir-6921
- mmu-mir-6922
- mmu-mir-6923
- mmu-mir-6928
- mmu-mir-6931
- mmu-mir-6935
- mmu-mir-6950
- mmu-mir-6951
- mmu-mir-6956
- mmu-mir-6957
- mmu-mir-6977
- mmu-mir-6996
- mmu-mir-6997
- mmu-mir-7004
- mmu-mir-7007
- mmu-mir-7011
- mmu-mir-7012
- mmu-mir-7023
- mmu-mir-7034
- mmu-mir-7047
- mmu-mir-7051
- mmu-mir-7054
- mmu-mir-7063
- mmu-mir-7075
- mmu-mir-7077
- mmu-mir-7078
- mmu-mir-7079
- mmu-mir-708
- mmu-mir-7087
- mmu-mir-710
- mmu-mir-721
- mmu-mir-7212
- mmu-mir-7214
- mmu-mir-7219
- mmu-mir-7226
- mmu-mir-7233
- mmu-mir-7235
- mmu-mir-760
- mmu-mir-7650
- mmu-mir-7659
- mmu-mir-7666
- mmu-mir-7669
- mmu-mir-7670
- mmu-mir-7671
- mmu-mir-7678
- mmu-mir-7680
- mmu-mir-8096
- mmu-mir-8097
- mmu-mir-8100
- mmu-mir-8103
- mmu-mir-8111
- mmu-mir-8114
- mmu-mir-8120
- mmu-mir-874
- mmu-mir-9-1
- mmu-mir-9769

Level 2: binding at a promoter supported by high-throughput data (32):
- mmu-mir-10b
- mmu-mir-1192
- mmu-mir-143
- mmu-mir-145a
- mmu-mir-146a
- mmu-mir-15a
- mmu-mir-16-1
- mmu-mir-1956
- mmu-mir-199a-1
- mmu-mir-199a-2
- mmu-mir-199b
- mmu-mir-2139
- mmu-mir-214
- mmu-mir-219b
- mmu-mir-21a
- mmu-mir-3154
- mmu-mir-5046
- mmu-mir-5124a
- mmu-mir-5130
- mmu-mir-5131
- mmu-mir-6371
- mmu-mir-664
- mmu-mir-6916
- mmu-mir-6964
- mmu-mir-6967-2
- mmu-mir-6972
- mmu-mir-6978
- mmu-mir-7041
- mmu-mir-7236
- mmu-mir-7668
- mmu-mir-7675
- mmu-mir-8093

Transcription factor: Tle3 (transducin-like enhancer of split 3)
